# PMC6314075 F2

Organism: Homo sapiens
Source: Enrichr library PFOCR Pathways 2023
Set type: genes read from a pathway figure of a published paper
Resource: https://pfocr.wikipathways.org/

Genes (13):
SIRPB1A OSCAR SIRPB1 TRAF6 SEMA3A SIRPB1B SEMA6D NFATC1 TEC BTK SIRPB1C NRP1 SYK

Study: PMC6314075
